Phenotype: muscle
Species: Danio rerio
Database: ZFIN single-gene phenotypes, by affected structure or process
Description: Portion of tissue composed of contractile fibers.
Identifier: ZFA:0005145
Synonyms: muscles
Parent terms: is a portion of tissue; part of musculature system
Child terms with annotated genes: medial rectus (6); dorsal rectus (1); hypaxialis (3); lateral rectus (2); ventral rectus (3); dorsal oblique extraocular muscle (3); ventral oblique extraocular muscle (1); myotome (233); hypaxial myotome region (3); head muscle (51); pericardial muscle (1); smooth muscle (7); skeletal muscle (296); cardiac muscle (175); ventral intermandibularis anterior (8); ventral intermandibularis posterior (10); muscle cell (440)
Aspect: zebrafish anatomy
Further genes annotated only to more specific terms: 615

Genes whose perturbation gives this phenotype (116):
- mstnb (myostatin b): (increased amount) mstnb<zf1027/zf1027> ZDB-PUB-160728-11; (hyperplastic) mstnb<zf1027/zf1027> ZDB-PUB-160728-11; (decreased amount) mstnb<zf1027/zf1027> ZDB-PUB-160728-11
- dmd (dystrophin): (mitochondrion increased size) dmd<ta222a/ta222a> ZDB-PUB-170914-4; (sarcomere disorganized) dmd<tj7/tj7> ZDB-PUB-120105-28; (refractivity) dmd<tj7/tj7> ZDB-PUB-120105-28; 25 more
- agrp (agouti related neuropeptide): (decreased amount) agrp<vu623/vu623> ZDB-PUB-230223-33
- med29 (mediator complex subunit 29): (disorganized) med29<hi428Tg/hi428Tg> ZDB-PUB-020521-9; (disorganized) med29<hi428Tg/hi428Tg> ZDB-PUB-040708-1; (degenerate) med29<hi428Tg/hi428Tg> ZDB-PUB-040708-1
- tert (telomerase reverse transcriptase): (chromosome, telomeric region decreased length) tert<hu3430/hu3430> (AB) ZDB-PUB-160121-1; (increased amount) tert<hu3430/hu3430> (AB) ZDB-PUB-160121-1
- trip6 (thyroid hormone receptor interactor 6): (disorganized) TL + MO1-trip6 ZDB-PUB-170913-8
- asxl1 (ASXL transcriptional regulator 1): (atrophied) asxl1<zdf34/zdf34> ZDB-PUB-190509-2; (nucleus circular) asxl1<zdf34/zdf34> ZDB-PUB-190509-2
- popdc1 (popeye domain cAMP effector 1): (malformed) WT + MO2-popdc1 ZDB-PUB-121010-19; (malformed) WT + MO1-popdc1 ZDB-PUB-121010-19
- ctsd (cathepsin D): (myoseptum decreased thickness) WT + MO1-ctsd ZDB-PUB-130322-33
- dnajb6a (DnaJ heat shock protein family (Hsp40) member B6a): (increased amount) dnajb6a<mnu13/mnu13> (TU) ZDB-PUB-240416-26; (decreased amount) dnajb6a<mnu13/mnu13> (TU) ZDB-PUB-240416-26
- park7 (parkinson protein 7): (NAD+ biosynthetic process decreased process quality) park7<ub2000/ub2000> (AB/TU) ZDB-PUB-250109-181
- rag1 (recombination activating 1): (leukocyte increased distribution) rag1<t26683/t26683> ZDB-PUB-190729-5; (neutrophil absent) rag1<t26683/t26683> ZDB-PUB-190729-5; (macrophage increased amount) rag1<t26683/t26683> ZDB-PUB-190729-5; 1 more
- ambra1b (autophagy and beclin 1 regulator 1b): (sarcomere disorganized) AB + MO1-ambra1b ZDB-PUB-140613-2; (sarcomere decreased amount) AB + MO1-ambra1b ZDB-PUB-140613-2; (disorganized) AB + MO1-ambra1b ZDB-PUB-140613-2; 4 more
- tfr2 (transferrin receptor 2): (iron(3+) increased amount) tfr2<f6/f6> ZDB-PUB-180614-17
- disc1 (DISC1 scaffold protein): (disorganized) WT + MO5-disc1 ZDB-PUB-111122-37
- hmgcra (3-hydroxy-3-methylglutaryl-CoA reductase a): (morphology) WT + MO1-hmgcra + MO2-hmgcra ZDB-PUB-071118-40
- mtm1 (myotubularin 1): (morphology) WT + MO4-mtm1 ZDB-PUB-140303-7
- myoc (myocilin): (posterior side absent) myoc<ucl2/ucl2> (AB) ZDB-PUB-210213-9; (posterior side decreased amount) myoc<ucl2/+> (AB) ZDB-PUB-210213-9
- tcap (titin-cap (telethonin)): (disorganized) WT + MO3-tcap ZDB-PUB-090819-2
- ambra1a (autophagy and beclin 1 regulator 1a): (sarcomere disorganized) AB + MO1-ambra1a ZDB-PUB-140613-2; (sarcomere disorganized) AB + MO2-ambra1a ZDB-PUB-140613-2; (sarcoplasmic reticulum dilated) AB + MO1-ambra1a ZDB-PUB-140613-2; 4 more
- adss1 (adenylosuccinate synthase 1): (skeletal muscle myofibril disorganized) AB + MO1-adss1 ZDB-PUB-151028-4; (refractivity) AB + MO1-adss1 ZDB-PUB-151028-4; (skeletal muscle myofibril disorganized) AB + MO2-adss1 ZDB-PUB-151028-4; 1 more
- f11r.1 (F11 receptor, tandem duplicate 1): (dystrophic) jam<tr254a/tr254a> (TU) ZDB-PUB-120702-28
- pomgnt2 (protein O-linked mannose N-acetylglucosaminyltransferase 2 (beta 1,4-)): (myofibril disorganized) WT + MO1-pomgnt2 ZDB-PUB-120927-4
- lrp4 (low density lipoprotein receptor-related protein 4): (acetylcholine-gated channel complex decreased amount) lrp4<p184/p184> ZDB-PUB-160507-7
- neu1 (neuraminidase 1): (connective tissue cell distended) neu1<zf3377/zf3377> (RW) ZDB-PUB-200721-3; (increased amount) neu1<zf3377/zf3377> (RW) ZDB-PUB-200721-3; (decreased amount) neu1<zf3377/zf3377> (RW) ZDB-PUB-200721-3
- ddx39ab (DExD-box helicase 39Ab): (myofilament disorganized) ddx39ab<nju203Gt/nju203Gt> ZDB-PUB-180418-14
- ilk (integrin linked kinase): (damaged) ilk<hu801/hu801> ZDB-PUB-120807-39; (dystrophic) ilk<hu801/hu801> ZDB-PUB-120807-39
- gmppb (GDP-mannose pyrophosphorylase B): (sarcolemma damaged) WT + MO1-gmppb ZDB-PUB-130709-76
- pparab (peroxisome proliferator-activated receptor alpha b): (increased amount) pparab<ecn4/ecn4> ZDB-PUB-200728-21; (decreased amount) pparab<ecn4/ecn4> ZDB-PUB-200728-21; (fatty acid beta-oxidation decreased efficacy) pparab<ecn4/ecn4> ZDB-PUB-200728-21; 1 more
- slc30a1a (solute carrier family 30 member 1a): (decreased amount) WT + MO1-slc30a1a + MO4-tp53 ZDB-PUB-200403-148
- b3galt6 (beta-1,3-galactosyltransferase 6): (heparan sulfate decreased amount) b3galt6<cmg20/cmg20> ZDB-PUB-201229-37; (dermatan sulfate decreased amount) b3galt6<cmg20/cmg20> ZDB-PUB-201229-37; (sarcomere increased size) b3galt6<cmg20/cmg20> ZDB-PUB-201229-37; 2 more
- dpm1 (dolichyl-phosphate mannosyltransferase subunit 1, catalytic): (refractivity) AB + MO2-dpm1 ZDB-PUB-160614-13
- malat1: (absent) malat1<zf3250Tg/zf3250Tg> ZDB-PUB-190507-8
- crppa (CDP-L-ribitol pyrophosphorylase A): (muscle tendon junction disorganized) WT + MO1-crppa ZDB-PUB-120424-27; (myofibril degenerate) WT + MO2-crppa ZDB-PUB-120424-27; (sarcolemma collapsed) WT + MO2-crppa ZDB-PUB-120424-27; 3 more
- lepa (leptin a): (decreased amount) lepa<umo37/umo37> (AB) ZDB-PUB-220119-6
- nr3c1 (nuclear receptor subfamily 3, group C, member 1 (glucocorticoid receptor)): (L-lysine increased amount) nr3c1<ca401/ca401> ZDB-PUB-190403-12; (L-tyrosine decreased amount) nr3c1<ca401/ca401> ZDB-PUB-190403-12
- noc3l (NOC3-like DNA replication regulator): (degenerate) noc3l<hi1019Tg/hi1019Tg> ZDB-PUB-090106-2
- hif1ab (hypoxia inducible factor 1 subunit alpha b): (mitophagy decreased occurrence) zf3335Tg + MO1-hif1ab ZDB-PUB-210205-4
- elovl2 (ELOVL fatty acid elongase 2): (alpha-linolenic acid increased amount) elovl2<zf3426/zf3426> ZDB-PUB-200905-3; (docosahexaenoic acid decreased amount) elovl2<zf3426/zf3426> ZDB-PUB-200905-3; (icosapentaenoate increased amount) elovl2<zf3426/zf3426> ZDB-PUB-200905-3; 1 more
- zbtb24 (zinc finger and BTB domain containing 24): (DNA-methyltransferase activity decreased occurrence) zbtb24<mk22/mk22> ZDB-PUB-181130-8
- fkrp (fukutin related protein): (muscle contraction decreased process quality) fkrp<zf3515/zf3515> (TU) ZDB-PUB-210601-1; (structure) AB + MO3-fkrp ZDB-PUB-190809-1; (tension) fkrp<zf3515/zf3515> (TU) ZDB-PUB-210601-1; 4 more
- opa1 (OPA1 mitochondrial dynamin like GTPase): (contractile muscle fiber disorganized) AB + MO1-opa1 ZDB-PUB-130408-11
- akt2 (AKT serine/threonine kinase 2): (decreased amount) akt2<ihb505/ihb505> ZDB-PUB-170131-5; (decreased amount) akt2<ihb504/ihb504> ZDB-PUB-170131-5
- ripor2 (RHO family interacting cell polarization regulator 2): (morphology) AB + MO3-ripor2 ZDB-PUB-140513-236; (myoseptum disorganized) AB + MO4-ripor2 ZDB-PUB-140513-236; (skeletal muscle myofibril disorganized) AB + MO4-ripor2 ZDB-PUB-140513-236; 1 more
- lats2 (large tumor suppressor kinase 2): (nerve sheath tumor increased amount) lats2<mw87/mw87> ZDB-PUB-190828-3
- wrn (WRN RecQ like helicase): (decreased amount) wrn<sa34829/sa34829> ZDB-PUB-220920-33
- anxa6 (annexin A6): (T-tubule misaligned with muscle T-tubule) AB + MO1-anxa6 ZDB-PUB-120326-2; (sarcolemma broken) AB + MO1-anxa6 ZDB-PUB-120326-2
- smad7 (SMAD family member 7): (hypoplastic) AB + MO1-smad7 ZDB-PUB-111129-35
- cln5 (CLN5 lysosomal BMP synthase): (increased amount) WT + MO1-cln5 ZDB-PUB-220611-4; (increased distribution) WT + MO1-cln5 ZDB-PUB-220611-4
- mettl3 (methyltransferase like 3): (mRNA (2'-O-methyladenosine-N6-)-methyltransferase activity decreased occurrence) mettl3<ihb306/ihb306> (AB) ZDB-PUB-171204-45; (mRNA (2'-O-methyladenosine-N6-)-methyltransferase activity decreased occurrence) mettl3<ihb307/ihb307> (AB) ZDB-PUB-171204-45
- cpt1b (carnitine palmitoyltransferase 1B (muscle)): (fatty acid beta-oxidation decreased occurrence) cpt1b<ecn2/ecn2> ZDB-PUB-190108-8; (glycogen decreased amount) cpt1b<ecn2/ecn2> ZDB-PUB-200729-8; (lysine increased amount) cpt1b<ecn2/ecn2> ZDB-PUB-200729-8; 8 more
- npl (N-acetylneuraminate pyruvate lyase (dihydrodipicolinate synthase)): (disorganized) WT + MO1-npl ZDB-PUB-181221-1
- lamb2 (laminin subunit beta 2): (dystrophic) lamb2<tm272a/tm272a> (TU) ZDB-PUB-120702-28
- pls3 (plastin 3 (T isoform)): (deformed) zf195Tg + MO2-pls3 ZDB-PUB-131107-1
- col6a1 (collagen, type VI, alpha 1): (myofibril disorganized) WT + MO1-col6a1 ZDB-PUB-140524-7; (muscle tendon junction disorganized) WT + MO1-col6a1 ZDB-PUB-140524-7; (T-tubule dilated) WT + MO1-col6a1 ZDB-PUB-140524-7; 1 more
- meox1 (mesenchyme homeobox 1): (hypoplastic) meox1<tm26/tm26> ZDB-PUB-140815-6
- fer1l6 (fer-1 like family member 6): (deformed) WT + MO1-fer1l6 ZDB-PUB-181206-11
- rabggtb (Rab geranylgeranyltransferase subunit beta): (myofibril decreased diameter) WT + MO1-rabggtb ZDB-PUB-090505-12; (damaged) WT + MO1-rabggtb ZDB-PUB-090505-12
- smyhc1 (slow myosin heavy chain 1): (absent) smyhc1<mb18/mb18> ZDB-PUB-200110-5; (absent) smyhc1<mb17/mb17> ZDB-PUB-200110-5; (absent) smyhc1<mb16/mb16> ZDB-PUB-200110-5
- actc1b (actin alpha cardiac muscle 1b): (morphology) actc1b<sa12367/+> + MO1-actc1b ZDB-PUB-180209-7; (morphology) actc1b<sa12367/+> + MO2-actc1b ZDB-PUB-180209-7; (morphology) WT + MO1-actc1b ZDB-PUB-180209-7; 1 more
- chrna1 (cholinergic receptor nicotinic alpha 1 subunit): (degenerate) chrna1<dtbn12/dtbn12> ZDB-PUB-120608-4
- megf10 (multiple EGF-like-domains 10): (myofibril loose) WT + MO1-megf10 ZDB-PUB-120301-21; (disorganized) WT + MO2-megf10 ZDB-PUB-120301-21; (myofibril loose) WT + MO2-megf10 ZDB-PUB-120301-21
- vhl (von Hippel-Lindau tumor suppressor): (mitophagy increased occurrence) zf3335Tg + MO2-vhl ZDB-PUB-210205-4
- pink1 (PTEN induced kinase 1): (mitochondrion decreased functionality) pink1<sh397/sh397> ZDB-PUB-130923-1; (mitochondrion increased size) pink1<sh397/sh397> ZDB-PUB-130923-1
- lepr (leptin receptor): (decreased amount) lepr<umo39/umo39> (AB) ZDB-PUB-220119-6
- pomca (proopiomelanocortin a): (hyperplastic) pomca<ihb408/ihb408> ZDB-PUB-190627-11; (amino acid catabolic process decreased rate of occurrence) pomca<ihb408/ihb408> ZDB-PUB-190627-11; (fatty acid beta-oxidation increased occurrence) pomca<ihb408/ihb408> ZDB-PUB-190627-11; 1 more
- neb (nebulin): (morphology) neb<sa34628/sa34628> ZDB-PUB-240318-1; (morphology) neb<sa15371/sa15371> ZDB-PUB-240318-1; (sarcomere disorganized) neb<hu2849/hu2849> (AB) ZDB-PUB-120105-28; 3 more
- col6a2 (collagen, type VI, alpha 2): (Z disc morphology) WT + MO1-col6a2 ZDB-PUB-150913-3; (mitochondrion morphology) WT + MO1-col6a2 ZDB-PUB-150913-3; (T-tubule increased size) WT + MO1-col6a2 ZDB-PUB-150913-3
- thbs4b (thrombospondin 4b): (detached from tendon) WT + MO1-thbs4b + MO1-tp53 ZDB-PUB-140620-9
- foxo4 (forkhead box O4): (decreased amount) foxo4<zf3835/zf3835> ZDB-PUB-230528-54
- capn3b (calpain 3b): (absent) capn3b<zju20/zju20> (AB) ZDB-PUB-200627-4
- lama2 (laminin subunit alpha 2): (disorganized) lama2<cl501/cl501> (AB) ZDB-PUB-120907-20; (dystrophic) lama2<cl501/cl501> (AB) ZDB-PUB-120907-20; (degenerate) lama2<cl501/cl501> (AB) ZDB-PUB-120907-20; 6 more
- hsp90b1 (heat shock protein 90 beta family member 1): (damaged) AB + MO3-hsp90b1 ZDB-PUB-170817-20
- nfixa (nuclear factor I/Xa): (has fewer parts of type muscle cell sarcoplasmic reticulum) AB + MO1-nfixa ZDB-PUB-130403-11
- dag1 (dystroglycan 1): (dystrophic) dag1<hu3072/hu3072> ZDB-PUB-120807-39; (damaged) dag1<hu3072/hu3072> ZDB-PUB-120807-39; (sarcoplasmic reticulum unstructured) WT + MO1-dag1 ZDB-PUB-020708-4; 8 more
- sdhb (succinate dehydrogenase complex, subunit B, iron sulfur (Ip)): (succinate increased amount) sdhb<rmc200/+> (AB) ZDB-PUB-240713-23
- eef1a2 (eukaryotic translation elongation factor 1 alpha 2): (decreased amount) eef1a2<zf3071/zf3071> (AB) ZDB-PUB-200118-22
- dnm2b (dynamin 2b): (morphology) AB + MO1-dnm2b ZDB-PUB-130308-23
- dysf (dysferlin, limb girdle muscular dystrophy 2B (autosomal recessive)): (damaged) AB + MO5-dysf ZDB-PUB-120326-2; (T-tubule broken) AB + MO5-dysf ZDB-PUB-120326-2; (T-tubule misaligned with muscle T-tubule) AB + MO5-dysf ZDB-PUB-120326-2; 5 more
- ttn.2 (titin, tandem duplicate 2): (structure) ttn.2<xu065/xu065> ZDB-PUB-161113-4
- lepb (leptin b): (decreased amount) lepb<umo38/umo38> (AB) ZDB-PUB-220119-6
- dpm3 (dolichyl-phosphate mannosyltransferase subunit 3, regulatory): (refractivity) AB + MO2-dpm3 ZDB-PUB-160614-13; (dystrophic) AB + MO2-dpm3 ZDB-PUB-160614-13
- tnnt1 (troponin T type 1 (skeletal, slow)): (decreased mass) WT + MO2-tnnt1 ZDB-PUB-200124-6; (morphology) WT + MO2-tnnt1 ZDB-PUB-200124-6; (decreased mass) WT + MO1-tnnt1 ZDB-PUB-200124-6
- gin10: (neoplastic) gin10<kc10/+> ZDB-PUB-060816-4
- hsp90aa1.1 (heat shock protein 90 alpha family class A member 1, tandem duplicate 1): (morphology) hsp90aa1.1<tu44c/tu44c> ZDB-PUB-080227-11; (myofibril morphology) hsp90aa1.1<u45/u45> ZDB-PUB-080227-11
- gsdf (gonadal somatic cell derived factor): (lipid droplet increased amount) gsdf<b1279/b1279> ZDB-PUB-170901-4
- b3galnt2 (beta-1,3-N-acetylgalactosaminyltransferase 2): (damaged) WT + MO1-b3galnt2 + MO4-tp53 ZDB-PUB-130313-10
- lgals2a (galectin 2a): (contractile muscle fiber disorganized) WT + MO3-lgals2a ZDB-PUB-080908-3
- insrb (insulin receptor b): (decreased amount) insrb<ihb358/ihb358> ZDB-PUB-180120-11; (decreased amount) insrb<ihb358/ihb358> ZDB-PUB-180814-17; (increased amount) insrb<ihb358/ihb358> ZDB-PUB-180814-17; 2 more
- hel: (morphology) hel<tg287/tg287> ZDB-PUB-140224-11
- spns1 (SPNS lysolipid transporter 1, lysophospholipid): (composition) spns1<hi891Tg/hi891Tg> ZDB-PUB-080826-21
- b4gat1 (beta-1,4-glucuronyltransferase 1): (disorganized) WT + MO1-b4gat1 ZDB-PUB-130208-6; (muscle tendon junction disorganized) WT + MO1-b4gat1 ZDB-PUB-130208-6; (sarcolemma perforate) WT + MO1-b4gat1 ZDB-PUB-130208-6; 1 more
- lrrc39 (leucine rich repeat containing 39): (deformed) s883Tg + MO1-lrrc39 ZDB-PUB-090310-18
- zbtb42 (zinc finger and BTB domain containing 42): (decreased strength) WT + MO1-zbtb42 ZDB-PUB-140728-23; (decreased functionality) WT + MO1-zbtb42 ZDB-PUB-140728-23
- ptch2 (patched 2): (morphology) AB + MO1-ptch2 ZDB-PUB-080519-2
- noto (notochord homeobox): (displaced to axis) noto<n1/n1> (AB) ZDB-PUB-961014-389
- pggt1b (protein geranylgeranyltransferase type I, beta subunit): (myofibril decreased diameter) WT + MO1-pggt1b ZDB-PUB-090505-12; (damaged) WT + MO1-pggt1b ZDB-PUB-090505-12
- asb11 (ankyrin repeat and SOCS box containing 11): (increased amount) asb11<zf210/zf210> ZDB-PUB-120423-3
- nup210 (nucleoporin 210): (disorganized) TL + MO1-nup210 ZDB-PUB-170913-8
- myo18b (myosin XVIIIB): (decreased strength) myo18b<pc25/pc25> (TU) ZDB-PUB-170121-6; (decreased strength) myo18b<pc26/pc26> (TU) ZDB-PUB-170121-6
- ppargc1a (peroxisome proliferator-activated receptor gamma, coactivator 1 alpha): (morphology) WT + MO1-ppargc1a + MO2-ppargc1a ZDB-PUB-071118-40; (increased amount) ppargc1a<zf3724/zf3724> ZDB-PUB-220608-6; (increased amount) ppargc1a<zf3723/zf3723> ZDB-PUB-220608-6; 1 more
- gars1 (glycyl-tRNA synthetase 1): (neuromuscular junction decreased amount) gars1<s266/s266> ZDB-PUB-160325-7; (axonogenesis disrupted) gars1<s266/s266> ZDB-PUB-160325-7; (Z disc decreased length) gars1<s266/s266> ZDB-PUB-160325-7
- elovl5 (ELOVL fatty acid elongase 5): (docosahexaenoic acid increased amount) elovl5<zf3427/zf3427> ZDB-PUB-200905-3; (alpha-linolenic acid decreased amount) elovl5<zf3427/zf3427> ZDB-PUB-200905-3; (all-cis-8,11,14,17-icosatetraenoic acid decreased amount) elovl5<zf3427/zf3427> ZDB-PUB-200905-3
- las1l (LAS1 like ribosome biogenesis factor): (morphology) WT + MO2-las1l ZDB-PUB-140513-315
- dnm2a (dynamin 2a): (disorganized) AB + MO2-dnm2a ZDB-PUB-130308-23
- f10 (coagulation factor X): (hemorrhagic) f10<mi4003/mi4003> ZDB-PUB-170604-2
- gne (glucosamine (UDP-N-acetyl)-2-epimerase/N-acetylmannosamine kinase): (increased distance muscle cell) WT + MO2-gne ZDB-PUB-140410-12; (increased distance muscle cell) WT + MO1-gne ZDB-PUB-140410-12; (disorganized) WT + MO2-gne ZDB-PUB-140410-12
- dpm2 (dolichyl-phosphate mannosyltransferase subunit 2, regulatory): (dystrophic) AB + MO2-dpm2 ZDB-PUB-160614-13; (refractivity) AB + MO2-dpm2 ZDB-PUB-160614-13
- insra (insulin receptor a): (decreased amount) insra<ihb357/ihb357> ZDB-PUB-180814-17; (increased amount) insra<ihb357/ihb357> ZDB-PUB-180814-17; (increased amount) insra<ihb357/ihb357> ZDB-PUB-180120-11; 1 more
- dnajb6b (DnaJ heat shock protein family (Hsp40) member B6b): (morphology) WT + MO1-dnajb6b ZDB-PUB-120730-12; (decreased amount) dnajb6b<mnu14/mnu14> (TU) ZDB-PUB-240416-26
- septin15 (septin 15): (muscle tendon junction absent) WT + MO1-septin15 ZDB-PUB-170328-9
- spi1b (Spi-1 proto-oncogene b): (degenerate) WT + MO1-spi1b ZDB-PUB-090106-2
- ctcf (CCCTC-binding factor (zinc finger protein)): (decreased amount) WT + MO3-ctcf ZDB-PUB-110207-26
- pomk (protein O-mannose kinase): (dystrophic) AB + MO1-pomk ZDB-PUB-140614-5
- col15a1a (collagen, type XV, alpha 1a): (disorganized) WT + MO1-col15a1a ZDB-PUB-080306-3
- thrab (thyroid hormone receptor alpha b): (decreased amount) thrab<nci104/nci104> ZDB-PUB-200119-3
